AIDS with Kaposi's sarcoma
Homo sapiens, DisGeNET, all sources

UMLS: C0276535
Class: Neoplastic Process

Score 0.3 or more (1):
BCL2

Score below 0.1, mostly text-mined (32):
FGF2, TP53, VEGFA, ERGIC1, ANGPT1, BCKDHB, CD34, CX3CR1, FLT4, HGF, IL1A, IL1B, IL4, IL4R, IL6, CXCL8, IL10, KDR, MDM2, ABCC1, PCNA, SNORA73A, SIGLEC1, TIE1, VEGFC,
ABCC3, TNFSF10, MARCKSL1, WLS, IFNL3, MIR375, CCR2
